Organism: Caenorhabditis elegans
Source: WormBase phenotype annotations

Genes whose perturbation gives this phenotype (6):
- Y54G11A.22: (allele) WBPaper00060133
- ctl-2 (Peroxisomal catalase 1): (allele) WBPaper00060133
- sel-11 (E3 ubiquitin-protein ligase hrd-1): (allele) WBPaper00060631
- glr-1 (Glutamate receptor 1): (allele) WBPaper00060630
- Y54G11A.24: (allele) WBPaper00060133
- marc-6 (RING-type E3 ubiquitin transferase): (allele) WBPaper00060631

Phenotype: reduced frequency of spontaneous reversal initiation
Animals exhibit a decrease in the rate at which spontaneous backward locomotion is initiated compared to control.
Identifier: WBPhenotype:0002602
Parent terms: is a spontaneous reversal rate variant
